neutral L-amino acid:sodium symporter activity
Rattus norvegicus, Gene Ontology annotations

Enables the transfer of a solute or solutes from one side of a membrane to the other according to the reaction: neutral L-amino acid(out) + Na+(out) = neutral L-amino acid(in) + Na+(in).

Identifier: GO:0005295
Synonyms: neutral amino acid:sodium symporter activity
Parent terms: is a amino acid:sodium symporter activity; is a neutral L-amino acid transmembrane transporter activity
Child terms with annotated genes: glycine:sodium symporter activity (6); L-asparagine:sodium symporter activity (5); L-glutamine:sodium symporter activity (1)
Aspect: molecular function
Evidence codes: IDA direct assay; IEA electronic annotation; ISO sequence orthology; ISS sequence or structural similarity

Genes annotated directly (5):
- Slc38a1 (solute carrier family 38, member 1): enables, IDA PMID:10660562; IDA PMID:11756489; IDA PMID:12684517
- Slc38a2 (solute carrier family 38, member 2): enables, IDA PMID:10747860; IDA PMID:10859363; IDA PMID:11756489; IDA PMID:16629640; 3 more
- Slc38a3 (solute carrier family 38, member 3): enables, IDA PMID:16249471
- Slc38a4 (solute carrier family 38, member 4): enables, IDA PMID:11118514; ISS; IEA; ISO
- Slc6a15 (solute carrier family 6 member 15): enables, ISS; IEA; ISO

Further genes annotated to more specific terms (4):
- Slc38a7 (solute carrier family 38, member 7)
- Slc6a19 (solute carrier family 6 member 19)
- Slc6a5 (solute carrier family 6 member 5)
- Slc6a9 (solute carrier family 6 member 9)
